hypomyelinating leukodystrophy 19
Xenopus laevis, Alliance of Genome Resources disease annotations

A hypomyelinating leukodystrophy characterized by onset of transient neurologic abnormalities in early infancy with resolution within the first or second decades that has material basis in heterozygous mutation in the TMEM63A gene on chromosome 1q42.

Identifier: DOID:0070400
Synonyms: HLD19; hypomyelinating leukodystrophy 19, transient infantile; TMEM63A-RELATED CONDITION
Parent terms: is a autosomal dominant disease; is a hypomyelinating leukodystrophy
Evidence codes: IEA electronic annotation

Associated genes (2):
- tmem63a.L (transmembrane protein 63A L homeolog): implicated via orthology, IEA based on TMEM63A (Hsa)
- tmem63a.S (transmembrane protein 63A S homeolog): implicated via orthology, IEA based on TMEM63A (Hsa)
